Organism: Drosophila melanogaster
Source: Gene Ontology annotations
Aspect: biological process
Evidence codes: IBA biological aspect of ancestor; IEA electronic annotation; IGI genetic interaction; ISS sequence or structural similarity

Genes annotated directly (7):
- pll (pelle): involved in, IBA
- Tl (Toll): involved in, IEA
- Socs36E (Suppressor of cytokine signaling at 36E): involved in, IBA
- hop (hopscotch): involved in, IBA
- dome (domeless): involved in, IGI with upd1, upd2 PMID:16277982
- Duox (Dual oxidase): involved in, ISS
- et (eye transformer): involved in, IEA

Further genes annotated to more specific terms (16):
- hep (hemipterous)
- Traf-like (TNF-receptor-associated factor-like)
- Mkk4 (MAP kinase kinase 4)
- Tab2 (TAK1-associated binding protein 2)
- AdipoR (Adiponectin receptor)
- wgn (wengen)
- Tace (tace)
- egr (eiger)
- Traf6 (TNF-receptor-associated factor 6)
- Tak1 (TGF-beta activated kinase 1)
- lic (licorne)
- bsk (basket)
- grnd (grindelwald)
- CG4230 (uncharacterized protein)
- IKKbeta (I-kappaB kinase beta)
- msn (misshapen)

GO term: cytokine-mediated signaling pathway
The series of molecular signals initiated by the binding of a cytokine to a receptor on the surface of a cell, and ending with the regulation of a downstream cellular process, e.g. transcription.
Identifier: GO:0019221
Synonyms: cytokine and chemokine mediated signaling pathway; cytokine mediated signalling pathway
Parent terms: is a cell surface receptor signaling pathway; part of cellular response to cytokine stimulus
Child terms with annotated genes: tumor necrosis factor-mediated signaling pathway (14); adiponectin-activated signaling pathway (1); granulocyte colony-stimulating factor signaling pathway (1)
